MP_ABNORMAL_EPIDIDYMIS_PHYSIOLOGY
Mus musculus, MSigDB 2026.2.Mm, Mammalian Phenotype Ontology

any functional anomaly of the elongated structure connected to the posterior surface of the testis that transports, stores, and matures spermatozoa between testis and vas deferens

Exact source: MP:0014190

Members (9):
- Gt(ROSA)26Sor (gene trap ROSA 26, Philippe Soriano)
- Ido1 (indoleamine 2,3-dioxygenase 1)
- Lgr4 (leucine-rich repeat-containing G protein-coupled receptor 4)
- Lhcgr (luteinizing hormone/choriogonadotropin receptor)
- Ncoa5 (nuclear receptor coactivator 5)
- Relb (Relb proto-oncogene, NFKB subunit)
- Spag11a (sperm associated antigen 11A)
- Sytl1 (synaptotagmin-like 1)
- Upk1a (uroplakin 1A)
